# cation-transporting ATPase complex

Organism: Gallus gallus
Source: Gene Ontology annotations
Aspect: cellular component
Evidence codes: IEA electronic annotation

Protein complex that carries out the reaction: ATP + H2O + cation(out) = ADP + phosphate + cation(in).

Genes annotated directly (2):
- CHP1 (calcineurin like EF-hand protein 1): part of, IEA
- SLC9A3 (solute carrier family 9 member A3): part of, IEA

Further genes annotated to more specific terms (31):
- ATP1B1 (ATPase Na+/K+ transporting subunit beta 1)
- ATP6V0D2 (ATPase H+ transporting V0 subunit d2)
- RNASEK (ribonuclease K)
- ATP6AP1 (ATPase H+ transporting accessory protein 1)
- TMEM199 (transmembrane protein 199)
- ATP6V1C2 (ATPase H+ transporting V1 subunit C2)
- ATP1B4 (ATPase Na+/K+ transporting family member beta 4)
- ATP6V0D1 (ATPase H+ transporting V0 subunit d1)
- ATP6V0B (ATPase H+ transporting V0 subunit b)
- ATP6AP2 (ATPase H+ transporting accessory protein 2)
- ATP6AP1L (ATPase H+ transporting accessory protein 1 like)
- ATP1A1 (ATPase Na+/K+ transporting subunit alpha 1)
- ATP6V0A2 (ATPase H+ transporting V0 subunit a2)
- ATP6V0E1 (ATPase H+ transporting V0 subunit e1)
- LOC776719 (V-type proton ATPase catalytic subunit A-like)
- ATP6V1G3 (ATPase H+ transporting V1 subunit G3)
- ATP6V1G1 (ATPase H+ transporting V1 subunit G1)
- PLN (phospholamban)
- ATP6V0A1 (ATPase H+ transporting V0 subunit a1)
- ATP6V1A (ATPase H+ transporting V1 subunit A)
- TCIRG1 (T-cell immune regulator 1, ATPase H+ transporting V0 subunit a3)
- ATP6V1D (ATPase H+ transporting V1 subunit D)
- ATP6V1H (ATPase H+ transporting V1 subunit H)
- ATP6V1C1 (ATPase H+ transporting V1 subunit C1)
- ATP6V0C (ATPase H+ transporting V0 subunit c)
- ATP6V1B2 (ATPase H+ transporting V1 subunit B2)
- ATP1B3 (ATPase Na+/K+ transporting subunit beta 3)
- ATP4B (ATPase H+/K+ transporting beta subunit)
- ATP1A2 (ATPase Na+/K+ transporting subunit alpha 2)
- ATP6V1E1 (ATPase H+ transporting V1 subunit E1)
- ATP6V0A4 (ATPase H+ transporting V0 subunit a4)

Identifier: GO:0090533
Parent terms: is a ATPase dependent transmembrane transport complex
Child terms with annotated genes: sodium:potassium-exchanging ATPase complex (6); proton-transporting V-type ATPase complex (24); calcium ion-transporting ATPase complex (1)
